# cholesterol transport (GO:0030301)

Organism: Rattus norvegicus
Source: miEAA, GO Annotations indirect mature

microRNAs (4):
- rno-miR-125a-3p
- rno-miR-125a-5p
- rno-miR-30a-5p
- rno-miR-455-5p
